Organism: Danio rerio
Source: Alliance of Genome Resources curated wild-type expression
Aspect: zebrafish anatomy

Genes expressed here (61):
- ucn1 (urocortin 1): (Adult, RNA in situ) PMID:17436299
- foxp2 (forkhead box P2): (Adult, RNA in situ) PMID:16525940
- gfod2 (Gfo/Idh/MocA-like oxidoreductase domain containing 2): (Adult, RNA in situ) PMID:32197942
- id2a (inhibitor of DNA binding 2a): (Adult, RNA in situ) PMID:26107416
- tcf7l2 (transcription factor 7 like 2): (Larval:Day 4, RNA in situ) PMID:39368701
- kiss1ra (KISS1 receptor a): (Adult, immunohistochemistry) PMID:31471710
- slco1c1 (solute carrier organic anion transporter family, member 1C1): (Adult, RNA in situ) PMID:31797746
- her8a (hairy-related 8a): (Adult, RNA in situ) PMID:21452233
- prkcbb (protein kinase C, beta b): (Larval:Protruding-mouth, RNA in situ) PMID:29341136; (Larval:Day 5, RNA in situ) PMID:29341136
- dmbx1b (diencephalon/mesencephalon homeobox 1b): (Hatching:Long-pec, RNA in situ) PMID:16733737
- pgr (progesterone receptor): (Adult, RNA in situ) PMID:22140581
- pmch (pro-melanin-concentrating hormone): (Adult, immunohistochemistry) PMID:19827161
- syn2a (synapsin IIa): (Larval:Protruding-mouth, RNA in situ) PMID:25239370
- cadm2a (cell adhesion molecule 2a): (Hatching:Long-pec, RNA in situ) PMID:18095341
- fbl (fibrillarin rRNA 2'-O-methyltransferase): (Hatching:Long-pec, immunohistochemistry) PMID:29477341
- prom1a (prominin 1a): (Adult, RNA in situ) PMID:23723983
- adcyap1a (adenylate cyclase activating polypeptide 1a): (Adult, immunohistochemistry) PMID:19235874
- grm8a (glutamate metabotropic receptor 8a): (Larval:Day 5, RNA in situ) PMID:23047810; (Adult, RNA in situ) PMID:35769333; 1 more
- cxcl12a (C-X-C motif chemokine ligand 12a): (Adult, RNA in situ) PMID:21031556
- ldlrb (low density lipoprotein receptor b): (Adult, RNA in situ) PMID:39551948
- grm2b (glutamate metabotropic receptor 2b): (Larval:Day 5, RNA in situ) PMID:23047810
- tac1 (tachykinin precursor 1): (Adult, RNA in situ) PMID:22430310
- rxfp2l (relaxin family peptide receptor 2, like): (Larval:Protruding-mouth, RNA in situ) PMID:26173401
- oprd1b (opioid receptor, delta 1b): (Adult, RNA in situ) PMID:17170080
- dre-mir-153a (microRNA 153a): (Adult, RNA in situ) PMID:17711588; (Larval:Day 5, RNA in situ) PMID:17711588
- mpz (myelin protein zero): (Adult, immunohistochemistry) PMID:21452240
- cyp19a1b (cytochrome P450 family 19 subfamily A member 1b): (Adult, immunohistochemistry) PMID:15803511
- crhb (corticotropin releasing hormone b): (Adult, RNA in situ) PMID:17436299
- ldlra (low density lipoprotein receptor a): (Adult, RNA in situ) PMID:39551948
- nes (nestin): (Larval:Day 4, RNA in situ) PMID:17651502; (Larval:Protruding-mouth, RNA in situ) PMID:17651502
- mir219.1: (Larval:Day 5, RNA in situ) PMID:17711588
- her4.1 (hairy-related 4, tandem duplicate 1): (Adult, RNA in situ) PMID:21452233
- oprk1 (opioid receptor, kappa 1): (Adult, RNA in situ) PMID:16842913
- cadm3 (cell adhesion molecule 3): (Hatching:Long-pec, RNA in situ) PMID:18095341
- pcsk9 (proprotein convertase subtilisin/kexin type 9): (Adult, RNA in situ) PMID:39551948
- septin12 (septin 12): (Hatching:Long-pec, RNA in situ) PMID:39672481
- septin10 (septin 10): (Hatching:Long-pec, RNA in situ) PMID:39672481
- msi1b (musashi RNA binding protein 1b): (Adult, RNA in situ) PMID:23723983
- mchr1b (melanin-concentrating hormone receptor 1b): (Adult, RNA in situ) PMID:19827161
- grm2a (glutamate metabotropic receptor 2a): (Larval:Day 5, RNA in situ) PMID:23047810
- crhbp (corticotropin releasing hormone binding protein): (Adult, RNA in situ) PMID:17436299
- creb1a (cAMP responsive element binding protein 1a): (Adult, immunohistochemistry) PMID:17531969
- cadm2b (cell adhesion molecule 2b): (Hatching:Long-pec, RNA in situ) PMID:18095341
- gfod1 (Gfo/Idh/MocA-like oxidoreductase domain containing 1): (Adult, RNA in situ) PMID:32197942
- prom1b (prominin 1 b): (Adult, RNA in situ) PMID:23723983
- dmbx1a (diencephalon/mesencephalon homeobox 1a): (Hatching:Long-pec, RNA in situ) PMID:16733737; (Larval:Protruding-mouth, RNA in situ) PMID:21688347
- gdnfa (glial cell derived neurotrophic factor a): (Adult, immunohistochemistry) PMID:18072082
- her15.2 (hairy and enhancer of split-related 15, tandem duplicate 2): (Adult, RNA in situ) PMID:21452233
- elavl3 (ELAV like RNA binding protein 3): (Larval:Protruding-mouth, RNA in situ) PMID:40053833
- prr12a (proline rich 12a): (Pharyngula:Prim-5, RNA in situ) PMID:38674426
- cadm4 (cell adhesion molecule 4): (Hatching:Long-pec, RNA in situ) PMID:18095341
- mir133b (microRNA 133b): (Adult, RNA in situ) PMID:21447094
- her15.1 (hairy and enhancer of split-related 15, tandem duplicate 1): (Larval:Protruding-mouth, RNA in situ) PMID:21688347
- mir92b (microRNA 92b): (Larval:Day 5, RNA in situ) PMID:17711588
- hes1 (hes family bHLH transcription factor 1): (Adult, RNA in situ) PMID:21452233
- lhx9 (LIM homeobox 9): (Adult, RNA in situ) PMID:17279576
- slc2a3a (solute carrier family 2 member 3a): (Adult, RNA in situ) PMID:31507372
- grm8b (glutamate metabotropic receptor 8b): (Larval:Day 5, RNA in situ) PMID:23047810
- srrm4 (serine/arginine repetitive matrix 4): (Larval:Protruding-mouth, RNA in situ) PMID:40053833
- hes4 (hes family bHLH transcription factor 4): (Adult, RNA in situ) PMID:21452233
- cadm1a (cell adhesion molecule 1a): (Hatching:Long-pec, RNA in situ) PMID:18095341

Further genes annotated to more specific terms (12):
- bpifcl (BPI fold containing family C, like)
- cadm1b (cell adhesion molecule 1b)
- cdh6 (cadherin 6)
- dre-mir-221 (microRNA 221)
- pcdh17 (protocadherin 17)
- pcdh19 (protocadherin 19)
- prl2 (prolactin 2)
- septin3 (septin 3)
- septin5a (septin 5a)
- septin5b (septin 5b)
- septin8a (septin 8a)
- septin8b (septin 8b)

Structure: torus semicircularis
Multi-tissue structure that is part of the midbrain and develops from the alar plate. The torus semicircularis is located dorsal to the lateral tegmentum where it extends into the medial tectal ventricle and receives ascending sensory octavolateralis input.
Identifier: ZFA:0000599
Synonyms: semicircular torus
Parent terms: is a anatomical entity; is a multi-tissue structure; part of midbrain
Child terms with annotated genes: ventrolateral nucleus (11); central nucleus torus semicircularis (14)
